G2P Eye panel (part 1 of 4)
Homo sapiens, Gene2Phenotype (EMBL-EBI)

Genes (666):
- AAAS: AAAS-related chalasia-addisonianism-alacrima syndrome (definitive, biallelic autosomal, loss of function) PMID:11062474
- AASS: AASS-related hyperlysinemia (strong, biallelic autosomal, loss of function) PMID:934735
- ABCA1: ABCA1-related Tangier disease (definitive, biallelic autosomal, loss of function) PMID:10431236
- ABCA4 (ATP binding cassette subfamily A member 4): ABCA4-related cone-rod dystrophy (definitive, biallelic autosomal, loss of function) PMID:9054934
- ABCB6: ABCB6-related microphthalmia, isolated, with coloboma (limited, monoallelic autosomal, undetermined) PMID:22226084
- ABCC6: ABCC6-related pseudoxanthoma elasticum (definitive, biallelic autosomal, loss of function) PMID:10811882
- ABCD1: ABCD1-related adrenoleukodystrophy (definitive, monoallelic X hemizygous, loss of function) PMID:8441467
- ABHD12: ABHD12-related polyneuropathy, hearing loss, ataxia, retinitis pigmentosa, and cataract  (definitive, biallelic autosomal, loss of function) PMID:20797687
- ACBD5: ACBD5-related deficiency (strong, biallelic autosomal, loss of function) PMID:23105016
- ACO2: ACO2-related infantile cerebellar-retinal degeneration (definitive, biallelic autosomal, loss of function) PMID:22405087; ACO2-related optic atrophy (strong, biallelic autosomal, undetermined) PMID:25351951
- ACTA2: ACTA2-related multisystemic smooth muscle dysfunction syndrome (definitive, monoallelic autosomal, undetermined) PMID:20734336
- ACTB: ACTB-related Baraitser-Winter syndrome (definitive, monoallelic autosomal, gain of function) PMID:22366783
- ACTG1: ACTG1-related Baraitser-Winter syndrome (definitive, monoallelic autosomal, gain of function) PMID:22366783; ACTG1-related isolated ocular coloboma (limited, monoallelic autosomal, undetermined) PMID:28493397
- ADAM9: ADAM9-related cone-rod dystrophy (definitive, biallelic autosomal, loss of function) PMID:25546566
- ADAMTS10: ADAMTS10-related Weill-Marchesani syndrome (definitive, biallelic autosomal, loss of function) PMID:15368195
- ADAMTS17: ADAMTS17-related Weill-Marchesani-like syndrome (strong, biallelic autosomal, loss of function) PMID:19836009
- ADAMTS18: ADAMTS18-related microcornea, myopic chorioretinal atrophy, and telecanthus (definitive, biallelic autosomal, loss of function) PMID:24874986
- ADAMTSL1: ADAMTSL1-related syndromic congenital glaucoma (limited, monoallelic autosomal, dominant negative) PMID:28722276
- ADAMTSL4: ADAMTSL4-related ectopia lentis, isolated (definitive, biallelic autosomal, loss of function) PMID:25975359
- ADGRA3: ADGRA3-related non-syndromic retinitis pigmentosa (limited, biallelic autosomal, undetermined) PMID:23105016
- ADGRV1: ADGRV1-related Usher syndrome (strong, biallelic autosomal, loss of function) PMID:19357117
- ADIPOR1: ADIPOR1-related syndromic retinitis pigmentosa (limited, biallelic autosomal, loss of function) PMID:26662040
- AGBL1: AGBL1-related late-onset Fuchs corneal dystrophy (limited, monoallelic autosomal, undetermined) PMID:24094747
- AGBL5: AGBL5-related retinitis pigmentosa (strong, biallelic autosomal, loss of function) PMID:26720455
- AGK (acylglycerol kinase): AGK-related Sengers syndrome (definitive, biallelic autosomal, loss of function) PMID:3560758
- AGPAT3: AGPAT3-related intellectual disability and retinitis pigmentosa (limited, biallelic autosomal, loss of function) PMID:37821758
- AGPS: AGPS-related rhizomelic chondrodysplasia punctata (definitive, biallelic autosomal, undetermined) PMID:7807941
- AGXT: AGXT-related hyperoxaluria, primary (definitive, biallelic autosomal, loss of function) PMID:8101040
- AHI1: AHI1-related Joubert syndrome (definitive, biallelic autosomal, loss of function) PMID:16453322
- AHR: AHR-related retinitis pigmentosa (limited, biallelic autosomal, loss of function) PMID:29726989
- AIPL1: AIPL1-related Leber congenital amaurosis (definitive, biallelic autosomal, loss of function) PMID:10873396
- AKR1E2: AKR1E2-related congenital cataract (limited, biallelic autosomal, undetermined) PMID:22935719
- ALDH18A1: ALDH18A1-related spastic paraplegia (definitive, monoallelic autosomal, dominant negative) PMID:26297558; ALDH18A1-related developmental disorder-joint hypermobility-skin laxity with or without metabolic abnormalities (definitive, biallelic autosomal, loss of function) PMID:18478038; ALDH18A1-related cutis laxa (definitive, monoallelic autosomal, gain of function) PMID:26320891; ALDH18A1-related spastic paraplegia (limited, biallelic autosomal, undetermined) PMID:26026163
- ALDH1A3: ALDH1A3-related anophthalmia/microphthalmia (definitive, biallelic autosomal, loss of function) PMID:23312594
- ALDH3A2: ALDH3A2-related Sjogren-Larsson syndrome (definitive, biallelic autosomal, loss of function) PMID:8528251
- ALG3: ALG3-related congenital disorder of glycosylation (definitive, biallelic autosomal, loss of function)
- ALMS1: ALMS1-related Alstrom syndrome (definitive, biallelic autosomal, loss of function) PMID:17594715
- ALPK1: ALPK1-related ROSAH syndrome (strong, monoallelic autosomal, undetermined) PMID:30967659
- AMACR: AMACR-related alpha-methylacyl-CoA racemase deficiency (definitive, biallelic autosomal, loss of function) PMID:18032455
- ANAPC1: ANAPC1-related Rothmund-Thomson syndrome (definitive, biallelic autosomal, loss of function) PMID:31303264
- AP3B1: AP3B1-related Hermansky-Pudlak syndrome (definitive, biallelic autosomal, loss of function) PMID:10024875
- AP3B2: AP3B2-related epileptic encephalopathy with optic atrophy (strong, biallelic autosomal, loss of function) PMID:27889060
- APC: APC-related adenomatous polyposis coli (definitive, monoallelic autosomal, loss of function) PMID:15771908
- ARHGEF18: ARHGEF18-related retinal dystrophy (limited, biallelic autosomal, loss of function) PMID:28132693
- ARL13B: ARL13B-related Joubert syndrome (definitive, biallelic autosomal, undetermined) PMID:18674751
- ARL2 (ARF like GTPase 2): ARL2-related microcornea, rod-cone dystrophy, cataract, and posterior staphyloma (MRCS) syndrome (strong, monoallelic autosomal, undetermined) PMID:30945270
- ARL2BP: ARL2BP-related retinitis pigmentosa with or without situs inversus (definitive, biallelic autosomal, loss of function) PMID:23849777
- ARL3: ARL3-related retinitis pigmentosa (limited, monoallelic autosomal, undetermined) PMID:26964041
- ARL6: ARL6-related Bardet-Biedl syndrome (definitive, biallelic autosomal, loss of function) PMID:16606853; ARL6-related retinal dystrophy (strong, biallelic autosomal, undetermined) PMID:28130426
- ARMC9: ARMC9-related Joubert syndrome (definitive, biallelic autosomal, loss of function) PMID:28625504
- ARSG: ARSG-related atypical Usher syndrome (limited, biallelic autosomal, undetermined) PMID:29300381
- ARSL: ARSL-related chondrodysplasia punctata (definitive, monoallelic X hemizygous, loss of function) PMID:12567415
- ASPH: ASPH-related dysmorphism, lens dislocation, anterior segment abnormalities, and filtering blebs (strong, biallelic autosomal, loss of function) PMID:24768550
- ASRGL1: ASRGL1-related retinal dystrophy (strong, biallelic autosomal, loss of function) PMID:27106100
- ATF6: ATF6-related achromatopsia (definitive, biallelic autosomal, loss of function) PMID:26063662
- ATOH7: ATOH7-related persistent hyperplastic primary vitreous (strong, biallelic autosomal, loss of function) PMID:22645276
- ATXN7: ATXN7-related spinocerebellar ataxia (definitive, monoallelic autosomal, dominant negative) PMID:7477379
- B3GALNT2: B3GALNT2-related muscular dystrophy-dystroglycanopathy (congenital with brain and eye anomalies), type A (definitive, biallelic autosomal, loss of function) PMID:23453667
- B3GALT6: B3GALT6-related spondyloepimetaphyseal dysplasia with joint laxity (definitive, biallelic autosomal, loss of function) PMID:23664117
- B3GLCT: B3GLCT-related Peters-plus syndrome (definitive, biallelic autosomal, loss of function) PMID:16909395
- B4GALT7: B4GALT7-related spondylo-dysplastic Ehlers Danlos syndrome (definitive, biallelic autosomal, loss of function) PMID:15211654
- BAP1: BAP1-related tumor predisposition syndrome (definitive, monoallelic autosomal, loss of function) PMID:23684012
- BBIP1: BBIP1-related Bardet-Biedl syndrome (strong, biallelic autosomal, loss of function) PMID:24026985
- BBS1: BBS1-related Bardet-Biedl syndrome (definitive, biallelic autosomal, loss of function) PMID:20177705
- BBS10: BBS10-related Bardet-Biedl syndrome (definitive, biallelic autosomal, loss of function) PMID:16582908
- BBS12 (Bardet-Biedl syndrome 12): BBS12-related Bardet-Biedl syndrome (definitive, biallelic autosomal, loss of function) PMID:19797195
- BBS2: BBS2-related Bardet-Biedl syndrome (definitive, biallelic autosomal, loss of function) PMID:11285252; BBS2-related retinitis pigmentosa (definitive, biallelic autosomal, undetermined) PMID:25541840
- BBS4: BBS4-related Bardet-Biedl syndrome (definitive, biallelic autosomal, loss of function) PMID:11381270
- BBS5: BBS5-related Bardet-Biedl syndrome (definitive, biallelic autosomal, loss of function) PMID:15137946
- BBS7: BBS7-related Bardet-Biedl syndrome (definitive, biallelic autosomal, loss of function) PMID:12567324
- BBS9 (Bardet-Biedl syndrome 9): BBS9-related Bardet-Biedl syndrome (definitive, biallelic autosomal, loss of function) PMID:16380913
- BCOR: BCOR-related syndromic microphthalmia  (definitive, monoallelic X heterozygous, loss of function) PMID:15957158
- BEST1: BEST1-related bestrophinopathy (definitive, biallelic autosomal, loss of function) PMID:18179881; BEST1-related macular dystrophy, vitelliform (definitive, monoallelic autosomal, loss of function) PMID:9700209; BEST1-related microcornea, rod-cone dystrophy, cataract, and posterior staphyloma (definitive, monoallelic autosomal, undetermined) PMID:12543751; BEST1-related retinitis pigmentosa (definitive, biallelic autosomal, undetermined) PMID:19853238
- BFSP1: BFSP1-related cataract, multiple types (strong, biallelic autosomal, loss of function) PMID:17225135; BFSP1-related cataract, multiple types (strong, monoallelic autosomal, undetermined) PMID:24379646
- BFSP2: BFSP2-related cataract (definitive, monoallelic autosomal, undetermined) PMID:10634598; BFSP2-related cataract (definitive, biallelic autosomal, undetermined) PMID:10634598
- BLOC1S3: BLOC1S3-related Hermansky-Pudlak syndrome (strong, biallelic autosomal, loss of function) PMID:16385460
- BLOC1S6: BLOC1S6-related Hermansky-Pudlak syndrome (strong, biallelic autosomal, loss of function) PMID:21665000
- BMP4: BMP4-related microphthalmia with brain and digit anomalies (definitive, monoallelic autosomal, loss of function) PMID:19249007
- BUB1B: BUB1B-related mosaic variegated aneuploidy syndrome (definitive, biallelic autosomal, loss of function) PMID:21190457
- C12orf57: C12orf57-related Temtamy syndrome; coloboma, hypoplastic corpus callosum, and intellectual disability (strong, biallelic autosomal, undetermined) PMID:23453666
- C19orf12: C19orf12-related neurodegeneration with brain iron accumulation (strong, biallelic autosomal, loss of function) PMID:21981780
- C1QTNF5: C1QTNF5-related retinal degeneration, late-onset (definitive, monoallelic autosomal, undetermined) PMID:12944416
- CA4 (carbonic anhydrase 4): CA4-related retinitis pigmentosa (limited, monoallelic autosomal, undetermined) PMID:15563508
- CABP4: CABP4-related cone-rod synaptic disorder, congenital nonprogressive (definitive, biallelic autosomal, loss of function) PMID:16960802
- CACNA1F: CACNA1F-related Aland Island eye disease (definitive, monoallelic X hemizygous, loss of function) PMID:17525176
- CACNA2D4 (calcium voltage-gated channel auxiliary subunit alpha2delta 4): CACNA2D4-related retinal cone dystrophy (strong, biallelic autosomal, loss of function) PMID:17033974
- CANT1: CANT1-related Desbuquois dysplasia (definitive, biallelic autosomal, loss of function) PMID:19853239
- CAPN5: CAPN5-related vitreoretinopathy, neovascular inflammatory (definitive, monoallelic autosomal, undetermined) PMID:23055945
- CBS: CBS-related homocystinuria due to cystathionine beta-synthase deficiency (definitive, biallelic autosomal, loss of function) PMID:9361025
- CC2D2A: CC2D2A-related Joubert syndrome (definitive, biallelic autosomal, loss of function) PMID:20671153
- CCT2: CCT2-related Leber congenital amaurosis (strong, biallelic autosomal, undetermined) PMID:27645772
- CDH23 (cadherin related 23): CDH23-related Usher syndrome (definitive, biallelic autosomal, loss of function) PMID:15537665
- CDH3: CDH3-related ectodermal dysplasia, ectrodactyly, and macular dystrophy (EEM syndrome) (definitive, biallelic autosomal, loss of function) PMID:15805154
- CDHR1 (cadherin related family member 1): CDHR1-related retinitis pigmentosa (definitive, biallelic autosomal, loss of function) PMID:20087419
- CDK10: CDK10-related severe growth retardation, spine malformations, and developmental delays (limited, biallelic autosomal, loss of function) PMID:29130579
- CEP120: CEP120-related ciliopathy syndrome (definitive, biallelic autosomal, loss of function) PMID:27208211
- CEP164: CEP164-related nephronophthisis (definitive, biallelic autosomal, loss of function) PMID:27708425
- CEP250: CEP250-related retinal dystrophy (strong, biallelic autosomal, undetermined) PMID:28005958
- CEP290: CEP290-related Joubert syndrome (definitive, biallelic autosomal, loss of function) PMID:17554762
- CEP41: CEP41-related Joubert syndrome (definitive, biallelic autosomal, loss of function) PMID:22246503
- CEP78: CEP78-related cone-rod dystrophy and hearing loss (definitive, biallelic autosomal, loss of function) PMID:27814526
- CERKL: CERKL-related retinitis pigmentosa (definitive, biallelic autosomal, loss of function) PMID:14681825
- CFAP410: CFAP410-related retinal dystrophy with or without axial spondylometaphyseal dysplasia (definitive, biallelic autosomal, loss of function) PMID:26974433
- CFAP418: CFAP418-related cone-rod dystrophy (definitive, biallelic autosomal, loss of function) PMID:22177090
- CHD7: CHD7-related CHARGE syndrome (definitive, monoallelic autosomal, loss of function) PMID:18978652
- CHM: CHM-related choroideremia (definitive, monoallelic X hemizygous, loss of function) PMID:1598901
- CHMP4B: CHMP4B-related cataract, multiple types (strong, monoallelic autosomal, undetermined) PMID:17701905
- CHN1: CHN1-related Duane retraction syndrome (strong, monoallelic autosomal, gain of function) PMID:18653847
- CHRDL1: CHRDL1-related megalocornea (definitive, monoallelic X hemizygous, loss of function) PMID:22284829
- CHST14: CHST14-related Ehlers-Danlos syndrome, musculocontractural type (definitive, biallelic autosomal, loss of function) PMID:20004762
- CHST6: CHST6-related macular corneal dystrophy (definitive, biallelic autosomal, undetermined) PMID:11139648
- CIB2: CIB2-related Usher syndrome (definitive, biallelic autosomal, loss of function) PMID:23023331
- CISD2: CISD2-related Wolfram syndrome (definitive, biallelic autosomal, loss of function) PMID:17846994
- CLCC1: CLCC1-related retinitis pigmentosa (limited, biallelic autosomal, undetermined) PMID:30157172
- CLCN2: CLCN2-related leukoencephalopathy with ataxia (definitive, biallelic autosomal, loss of function) PMID:23707145
- CLDN19: CLDN19-related hypomagnesemia with ocular involvement (definitive, biallelic autosomal, undetermined) PMID:17033971
- CLN3 (CLN3 lysosomal/endosomal transmembrane protein, battenin): CLN3-related neuronal ceroid lipofuscinosis (definitive, biallelic autosomal, loss of function) PMID:7553855; CLN3-related retinal dystrophy (definitive, biallelic autosomal, undetermined) PMID:28542676
- CLN5: CLN5-related neuronal ceroid lipofuscinosis (definitive, biallelic autosomal, loss of function) PMID:15728307
- CLN6: CLN6-related neuronal ceroid lipofuscinosis (definitive, biallelic autosomal, loss of function) PMID:11791207
- CLN8: CLN8-related neuronal ceroid lipofuscinosis (definitive, biallelic autosomal, loss of function) PMID:19431184
- CLPB: CLPB-related 3-methylglutaconic aciduria, type VII, with cataracts, neurologic involvement and neutropenia (definitive, biallelic autosomal, loss of function) PMID:25597510
- CLRN1: CLRN1-related Usher syndrome (definitive, biallelic autosomal, loss of function) PMID:9719374; CLRN1-related retinitis pigmentosa (strong, biallelic autosomal, undetermined) PMID:21310491
- CNBP: CNBP-related myotonic dystrophy (definitive, monoallelic autosomal, dominant negative) PMID:11486088
- CNGA1: CNGA1-related retinitis pigmentosa (definitive, biallelic autosomal, loss of function) PMID:7479749
- CNGA3: CNGA3-related achromatopsia (definitive, biallelic autosomal, gain of function) PMID:9721202; CNGA3-related Leber congenital amaurosis (limited, biallelic autosomal, undetermined) PMID:21901789
- CNGB1: CNGB1-related retinitis pigmentosa (definitive, biallelic autosomal, loss of function) PMID:28056120
- CNGB3: CNGB3-related achromatopsia (definitive, biallelic autosomal, loss of function) PMID:28795510; CNGB3-related macular degeneration, juvenile (limited, biallelic autosomal, undetermined) PMID:15712225; CNGB3-related achromatopsia (definitive, biallelic autosomal, gain of function) PMID:12357335
- CNNM4: CNNM4-related Jalili syndrome (definitive, biallelic autosomal, loss of function) PMID:19200525
- COA8: COA8-related mitochondrial complex IV deficiency (definitive, biallelic autosomal, loss of function) PMID:25175347
- COL11A1: COL11A1-related fibrochondrogenesis (definitive, biallelic autosomal, loss of function) PMID:21035103; COL11A1-related Stickler syndrome (definitive, monoallelic autosomal, dominant negative) PMID:10573014; COL11A1-related Marshall syndrome (definitive, biallelic autosomal, undetermined) PMID:25073711
- COL17A1 (collagen type XVII alpha 1 chain): COL17A1-related epithelial recurrent erosion dystrophy (definitive, monoallelic autosomal, undetermined) PMID:26786512
- COL18A1: COL18A1-related Knobloch syndrome (definitive, biallelic autosomal, loss of function) PMID:10942434
- COL2A1: COL2A1-related Kniest dysplasia (definitive, monoallelic autosomal, dominant negative) PMID:7874117; COL2A1-related Stickler syndrome, non-syndromic ocular (definitive, monoallelic autosomal, loss of function) PMID:15671297; COL2A1-related spondyloepimetaphyseal dysplasia, Strudwick type (definitive, monoallelic autosomal, dominant negative) PMID:8486375; COL2A1-related spondyloepiphyseal dysplasia congenita (definitive, monoallelic autosomal, undetermined) PMID:2543071; 1 more
- COL4A1: COL4A1-related brain small vessel disease with or without ocular anomalies (definitive, monoallelic autosomal, undetermined) PMID:19477666
- COL4A3: COL4A3-related Alport syndrome (definitive, biallelic autosomal, loss of function) PMID:7987396; COL4A3-related Alport syndrome (definitive, monoallelic autosomal, loss of function) PMID:11134255
- COL4A4: COL4A4-related Alport syndrome (definitive, biallelic autosomal, loss of function) PMID:9269635
- COL4A5: COL4A5-related Alport syndrome (definitive, monoallelic X heterozygous, loss of function) PMID:2349482
- COL5A1: COL5A1-related classical Ehlers Danlos syndrome (definitive, monoallelic autosomal, loss of function) PMID:8923000
- COL7A1: COL7A1-related epidermolysis bullosa dystrophica (definitive, biallelic autosomal, loss of function) PMID:8513326
- COL8A2: COL8A2-related corneal dystrophy, Fuchs endothelial (strong, monoallelic autosomal, undetermined) PMID:11689488
- COL9A1: COL9A1-related Stickler syndrome (definitive, biallelic autosomal, loss of function) PMID:16909383
- COL9A2 (collagen type IX alpha 2 chain): COL9A2-related Stickler syndrome (definitive, biallelic autosomal, loss of function) PMID:21671392
- COL9A3: COL9A3-related Stickler syndrome (limited, biallelic autosomal, loss of function) PMID:24273071
- CPAMD8: CPAMD8-related anterior segment dysgenesis (strong, biallelic autosomal, loss of function) PMID:27839872
- CPLANE1 (ciliogenesis and planar polarity effector complex subunit 1): CPLANE1-related Joubert syndrome (definitive, biallelic autosomal, loss of function) PMID:22425360; CPLANE1-related orofaciodigital syndrome (definitive, biallelic autosomal, undetermined) PMID:24178751
- CRB1: CRB1-related retinitis pigmentosa (definitive, biallelic autosomal, loss of function) PMID:11231775; CRB1-related pigmented paravenous chorioretinal atrophy (limited, monoallelic autosomal, undetermined) PMID:15623792; CRB1-related macular dystrophy (definitive, biallelic autosomal, undetermined) PMID:26312378
- CRB2: CRB2-related retinitis pigmentosa (limited, biallelic autosomal, undetermined) PMID:30593785
- CREBBP (CREB binding lysine acetyltransferase): CREBBP-related Rubinstein-Taybi syndrome (definitive, monoallelic autosomal, loss of function) PMID:11331617
- CRIM1: CRIM1-related colobomatous macrophthalmia with microcornea syndrome (limited, biallelic autosomal, loss of function) PMID:25561690
- CRX (cone-rod homeobox): CRX-related Leber congenital amaurosis (definitive, monoallelic autosomal, loss of function) PMID:9390563; CRX-related macular dystrophy (definitive, monoallelic autosomal, undetermined) PMID:25270190
- CRYAA: CRYAA-related cataract, multiple types (definitive, biallelic autosomal, loss of function) PMID:9467006
- CRYAB: CRYAB-related cataract, multiple types (limited, biallelic autosomal, undetermined) PMID:26402864; CRYAB-related alpha-related B crystallinopathy (definitive, monoallelic autosomal, dominant negative) PMID:11577372
- CRYBA1: CRYBA1-related cataract (definitive, monoallelic autosomal, loss of function) PMID:14598164
- CRYBA2: CRYBA2-related cataract  (strong, monoallelic autosomal, undetermined) PMID:23508780
- CRYBA4: CRYBA4-related cataract (definitive, monoallelic autosomal, dominant negative) PMID:16960806
- CRYBB1: CRYBB1-related cataract (definitive, monoallelic autosomal, loss of function) PMID:12360425
- CRYBB2: CRYBB2-related cataract (definitive, monoallelic autosomal, loss of function) PMID:8812489
- CRYBB3 (crystallin beta B3): CRYBB3-related cataract (definitive, biallelic autosomal, undetermined) PMID:15914629; CRYBB3-related cataract (moderate, monoallelic autosomal, undetermined) PMID:19182255
- CRYGB: CRYGB-related cataract, multiple types (limited, monoallelic autosomal, undetermined) PMID:23288985
- CRYGC: CRYGC-related congenital cataract (definitive, monoallelic autosomal, loss of function) PMID:10521291
- CRYGD: CRYGD-related cataract (definitive, monoallelic autosomal, loss of function) PMID:10915766
- CRYGS: CRYGS-related cataract, multiple types (definitive, monoallelic autosomal, loss of function) PMID:16141006
- CSPP1: CSPP1-related Joubert syndrome with or without Jeune asphyxiating thoracic dystrophy (definitive, biallelic autosomal, loss of function) PMID:24360808
- CTC1: CTC1-related cerebroretinal microangiopathy with calcifications and cysts (definitive, biallelic autosomal, loss of function) PMID:22387016
- CTDP1: CTDP1-related congenital cataracts, dysmorphism and neuropathy (definitive, biallelic autosomal, loss of function) PMID:14517542
- CTNNA1: CTNNA1-related macular dystrophy, butterfly-shaped pigmentary (definitive, monoallelic autosomal, undetermined) PMID:28453600
- CTNNB1: CTNNB1-related exudative vitreoretinopathy (definitive, monoallelic autosomal, loss of function) PMID:28575650
- CTNS: CTNS-related nephropathic cystinosis (definitive, biallelic autosomal, loss of function) PMID:10625078
- CTSD (cathepsin D): CTSD-related neuronal ceroid lipofuscinosis (definitive, biallelic autosomal, loss of function) PMID:16685649
